detection of temperature stimulus involved in sensory perception of pain (GO:0050965)
Homo sapiens, miEAA, GO Annotations indirect mature

microRNAs (35):
- hsa-miR-1237-3p
- hsa-miR-124-3p
- hsa-miR-1248
- hsa-miR-1250-3p
- hsa-miR-128-3p
- hsa-miR-153-5p
- hsa-miR-29b-3p
- hsa-miR-29c-3p
- hsa-miR-3124-3p
- hsa-miR-3126-5p
- hsa-miR-335-5p
- hsa-miR-381-3p
- hsa-miR-4279
- hsa-miR-4302
- hsa-miR-450b-5p
- hsa-miR-4510
- hsa-miR-4632-3p
- hsa-miR-4710
- hsa-miR-518a-5p
- hsa-miR-526b-5p
- hsa-miR-527
- hsa-miR-548aw
- hsa-miR-5696
- hsa-miR-578
- hsa-miR-579-3p
- hsa-miR-6127
- hsa-miR-6129
- hsa-miR-6130
- hsa-miR-6133
- hsa-miR-627-3p
- hsa-miR-664b-3p
- hsa-miR-6733-3p
- hsa-miR-6834-5p
- hsa-miR-6868-3p
- hsa-miR-6875-5p
